Organism: Homo sapiens
Source: Enrichr library Rummagene transcription factors
Set type: gene sets mined from supplementary tables of open-access papers
Resource: https://rummagene.com/

Genes (76):
ABLIM1 ACSF3 ACTN1 ADCY7 AGAP2 AGO1 AKNA AKT2 ARF3 ARHGAP1 ARHGAP9 ARHGEF2 ATG4D ATP2A3 ATP8B2 BCL7A BCL9 CCNI CD7 CDR2L CNPY3 CORO1A CTDSP2 CXCR4 DHCR7
DNAJC5 EEIG1 ELK1 EMP3 FMNL1 GIMAP6 GLUL HDAC5 HDAC7 ICAM2 ITGA5 KIAA1549 KIF21B LAIR1 LAIR2 LAMP3 LASP1 LCK LIMD2 LRP5 MKNK2 MOCS1 MYO1G NLRC3 PLAGL2
PSD4 PTCRA PTPN3 PTPN6 PTPN7 RAG1 RANBP10 RCSD1 RHOU RPL29 RPS6KA1 RTL6 SCAMP4 SEMA7A SLC35D1 SLC35F6 SLIT1 SRC SSBP3 SSH2 SWI5 TBC1D16 TGIF2 TMEM63A TNFSF4
VAV1

Set: PMC10037107-JEM 20221755 TableS6.docx-0-IL4-p E382Q-STAT6 Targets In Jurkats 2 STAT6
Study: PMC10037107
